# HP_ABNORMAL_VESTIBULAR_FUNCTION

Organism: Homo sapiens
Source: MSigDB 2026.2.Hs, Human Phenotype Ontology

Abnormal vestibular function. An abnormality of the functioning of the vestibular apparatus. [https://orcid.org/0000-0002-0736-9199]

Members (228):
ABCC9, ADA2, ADGRV1, AIFM1, AIP, ALMS1, ARSG, ATP1A2, ATP6V1B1, ATXN3, BCOR, BRAF, BRPF1, C4A, CACNA1A, CACNA1G, CACNB4, CALM1, CALR, CATSPER2, CCDC50, CCND1, CCR1, CD164, CDH23,
CEACAM16, CEP78, CHD2, CIB2, CLCNKB, CLIC5, CLRN1, CLRN2, CMPK2, CNNM2, COCH, CRYM, CTNNB1, CUX2, DBH, DKK1, DLST, DMXL2, DNM1, DNMT3A, ELMOD3, EMD, EPAS1, EPOR, ERAP1,
ESPN, ESRP1, FAS, FDXR, FGF14, FH, FIP1L1, FLI1, FOXI1, FXN, GABRB3, GAS2, GATA2, GATA4, GATA5, GATA6, GCDH, GCGR, GIPC3, GJA5, GJB2, GJB3, GJB6, GLA, GPR156,
GRXCR1, GRXCR2, GYG1, HARS1, HLA-B, HLA-DRB1, IFNGR1, IL10, IL12A, IL12A-AS1, IL12B, IL23R, IRF2BP2, JAG1, JAK2, JAM2, JUP, KARS1, KCNA1, KCNA5, KCNE1, KCNE2, KCNJ10, KCNJ2, KCNJ3,
KCNJ5, KCNQ1, KCNQ2, KIF1B, KLRC4, LAMB1, LHFPL5, LOXHD1, LRP4, LRTOMT, MAPK10, MAU2, MAX, MCM2, MDH2, MED12, MEFV, MEN1, MLX, MPL, MT-TS2, MVK, MYD88, MYL2, MYL4,
MYO6, MYO7A, MYORG, NAA60, NABP1, NAGA, NARS2, NF1, NF2, NKX2-5, NKX2-6, NOP56, NOTCH3, NPM1, NPPA, NR0B1, NUMA1, NUP155, OTOG, OTOGL, P4HA2, PCDH15, PDE1C, PDGFB, PDGFRB,
PDZD7, PITX2, PKHD1L1, PLS1, PML, PNPT1, POLG, PPIP5K2, PRKAR1A, PRRT2, PSAP, PTPN22, PTPRQ, RARA, RET, RFC1, RFC4, RIPOR2, RNF170, RRP12, RYR1, SCD5, SCN1A, SCN1B, SCN2A,
SCN2B, SCN3B, SCN4B, SCN5A, SDHA, SDHAF2, SDHB, SDHC, SDHD, SETD5, SH2B3, SLC12A3, SLC17A8, SLC1A3, SLC20A2, SLC25A11, SLC26A4, SLC39A14, SLC9A1, SOX6, SRPK3, STAT3, STAT4, STAT5B, STRC,
STX4, SUFU, TBC1D24, TBL1XR1, TET2, THOC1, THPO, TIMM8A, TLR4, TMC1, TMEM127, TMEM132E, TNC, TNFRSF1A, TP53, TPK1, TRPM4, TTN, TWNK, UBAC2, USH1C, USH1G, USH2A, VHL, VSX1,
WHRN, XPR1, ZBTB16

Exact source: HP:0001751
